Ec, Gut
Drosophila melanogaster, singleCellBase

Subtypes: DEC; AEC1; AEC2; AEC3; AEC4; MEC; Copper and iron; LFC; PEC1; PEC2; PEC3; EC-like1; EC-like2; EC-like3
Papers: A cell atlas of the adult Drosophila midgut
Tissue: Gut

Markers, PMID 31915294 (1):
- ribosomes

Markers, PMID 31915294 (1):
betaTry

Markers, PMID 31915294 (1):
- betaTry (betaTrypsin)

Markers, PMID 31915294 (1):
- betaTry (betaTrypsin)

Markers, PMID 31915294 (2):
Amy-d, Amy-p

Markers, PMID 31915294 (2):
lab Vha100-4

Markers, PMID 31915294 (1):
PGRP-SC2

Markers, PMID 31915294 (2):
- PGRP-SC1b (Peptidoglycan recognition protein SC1b)
- PGRP-SC1a (Peptidoglycan recognition protein SC1a)

Markers, PMID 31915294 (1):
lambdaTry

Markers, PMID 31915294 (1):
- lambdaTry (lambdaTry)

Markers, PMID 31915294 (1):
- lambdaTry (lambdaTry)

Markers, PMID 31915294 (4):
Oatp58Dc Alp4 Smvt Alp2

Markers, PMID 31915294 (2):
- Jon99Ciii (Jonah 99Ciii)
- low UMI

Markers, PMID 31915294 (2):
- Jon99Cii (Jonah 99Cii)
- low UMI
